GO term: mitochondrial tryptophanyl-tRNA aminoacylation
Species: Sus scrofa
Database: Gene Ontology annotations
Description: The process of coupling tryptophan to tryptophanyl-tRNA in a mitochondrion, catalyzed by tryptophanyl-tRNA synthetase. In tRNA aminoacylation, the amino acid is first activated by linkage to AMP and then transferred to either the 2'- or the 3'-hydroxyl group of the 3'-adenosine residue of the tRNA.
Identifier: GO:0070183
Parent terms: is a tryptophanyl-tRNA aminoacylation; is a tRNA aminoacylation for mitochondrial protein translation
Aspect: biological process
Evidence codes: IBA biological aspect of ancestor

Genes annotated directly (1):
- WARS2 (tryptophanyl tRNA synthetase 2, mitochondrial): involved in, IBA
